Experiment (factor, cell type, genome): USF1 HEPG2 HG19
Species: Homo sapiens
Database: ChEA3, ENCODE ChIP-seq library
Content: genes bound by the factor in one ENCODE ChIP-seq experiment

Putative targets (1446):
GTF2H2B DENND6A GRIK4 FGG EIF4EBP3 SLC25A40 WDR6 MIR3196 PLCG2 VPS8 STAMBP TPD52L2 MCCC2 ATF7IP2 POLR2J2 LINC02381 NOL10 ZNF286B TCEANC2 GALT HEATR5A SASH1 FAM86DP KPNA2 TOB1
SMCR8 SGMS1 BBS9 VMA21 SNX8 KIF25 USF2 SCAF11 MTX3 PCBP1-AS1 MMAA RBKS MFSD11 CCDC144BP ARSG IGF2R SF3B1 USHBP1 YBX1 ATF4 ATP6V1E1 TEN1 WASH7P RHOU ENO1-AS1
PLBD2 HS1BP3 TOMM20 TBC1D17 SHMT1 SETD6 PNPT1 CKAP5 DNAJC12 CYTOR GMFB RAD51AP1 BEX2 DNAJC16 GATB WSB1 SREK1 ACAD9 SNAR-C2 BTF3L4 ARX KLC4 SLC25A33 EIF3CL RCAN1
DDX18 GPX1 MAPRE2 MITD1 TXNL1 PACRGL TMEM147 TSC1 TGFBRAP1 MARCHF8 CEP63 LAPTM4B SNX5 RCL1 YPEL5 POLR3E IGF2BP1 PNKD HSD17B7 ABCF3 LZTFL1 PKN2 TBC1D13 RRP1B DRC9
DDX10 SLX1B-SULT1A4 PINK1 HNRNPM KLHL12 HINT3 CCAR1 RRAGD ANKRD20A3P SULT1A4 NAGK UBXN6 ZNF286A WTAP ORAI2 HOGA1 ZNF587 RAB3IL1 SMAD6 CEL PTPDC1 H2AC19 SDF4 ISG20 CLUH
FGGY DARS1 LDHA DHRS12 RNF103-CHMP3 RCBTB1 CHMP2B FBXO31 VPS13C EIF3F SNHG20 MIPEP DCK MRPL34 GNPDA1 GOPC KCTD5 RNF181 RPL22L1 SLC26A11 PUS1 PRRC2C SPRYD4 PIAS2 GAN
CD68 SDHB OLMALINC TESK2 DNA2 TRIM25 CLCN4 FMR1 FBXW8 KLHL22 NUDCD3 NCKAP1 LSS GALNS HUS1 FDX2 GIGYF2 ZAP70 DERL1 HOXC13 ESF1 BCL6 JAK3 FBXO33 TPP2
CT45A2 NDUFS1 H3C15 SNAR-A7 RPL36AL TPTE HSD17B7P2 CORO1B GTF2IRD2B ETV1 PYCR2 PNPLA6 ARHGAP12 MILIP NEAT1 VAC14 LAD1 RPA1 TRAPPC2L NSMCE2 XPNPEP1 CD46 EBP NCAPH PPP1R12B
POLDIP2 DUSP5P1 TM9SF4 ANKRD20A4P TBK1 CHCHD2 AIMP2 MTRNR2L6 CNDP2 DPH2 SULT2A1 ZSWIM8 MRM1 SNHG8 TMEM59 IRF9 RAN BIVM TLE6 CUTA PTEN ATP6V0B RAD51D CHM HMGN2
DTX3 TBC1D15 TRIM11 PCM1 WASHC4 PAFAH2 EML4 BRI3 ARMCX3 NAPA PSAP HSPH1 ATF6B MACROD1 CNPPD1 S100A6 U2AF1 HPS1 UTP3 ATP6V0E2 YAF2 RAB3GAP2 CANX LTBR IDUA
POLR3C WDR19 CTSD SETMAR TRIB1 EIF3B ZNF324 ZNF775 PPFIBP2 VMA12 EEF1B2 GEMIN8 FRA10AC1 AFF4 CUL9 ZNF76 WEE1 ATAD3B CD2BP2 TDG AKAP1 ACSL3 WASH5P POC1A PNPLA7
AP5Z1 TNKS2 PRELID1 NHLRC1 PDIA5 NFXL1 MIR3649 TCEAL7 ARMCX6 SLC16A1 CACYBP KDM2B AMN SNAR-C4 BATF2 STARD10 DMAC2L BLOC1S1 BABAM2 RPL19 SCARNA2 BPNT1 COMMD3-BMI1 HCFC2 HOXC9
GALE ZCCHC8 ASPH WDSUB1 CEBPA CAMLG COIL NUAK2 SLC9A8 SLC31A2 ATP5MF UGT2A3 CSTB PEX14 DPP9 PRKAR1A UBE4B HNRNPUL1 VPS35 MSTO2P METAP1D CEP162 PCK2 ODF2 PIGP
SSR1 COMMD3 SLC12A7 LINC00494 ST3GAL5 CT45A5 HERC5 SCAMP4 FBXO10 UBXN8 LRIG3 SLC35D4 TMEM102 ENO1 HNRNPA3 SPPL3 WASHC2A MAPK12 CERS6 CROCC NAA38 MIR3178 PRPSAP2 GNS TAF8
SLC25A51 ZMYND12 VPS11 ASPSCR1 TOP1 DOCK1 HCFC1R1 FOXM1 RRAGB OSBP SCARB2 KLF3 FBXL2 GPAT4 AMPD2 SLC25A16 RMND5A PFKFB2 SLC7A5 CCDC167 HOXD4 TBCB CYBA GPD1 USP2
SLC17A5 SPG11 AARS1 CIPC KHK VTRNA1-2 TEF DVL2 NEU1 SRM AAMP TNPO2 ATP6V0D1 FAM27C LAMP1 RFXANK LRRC8D WBP2 COMMD8 CCDC51 LACTB2 RGS7 BRCA2 ACLY AKR1C1
NIPSNAP1 RMND1 ZNF799 ATIC E2F6 TMEM222 SNAR-A11 MED28 SAE1 ZNF202 HSF2BP RLF H2AC18 DOLK RBX1 ATP6V1D ETFA MIR4521 TCEAL9 URB2 MGAT2 TOGARAM1 PCLO TRMT1 ATF2
NPTN E2F1 NOMO3 UTP20 CCNT1 RNF213 ZNF565 ZNF512 CHTF8 MRPS15 GOLGA8F ZNF783 SCAMP3 KCNE4 KAT5 RBBP4 SLC38A2 NABP1 NFIL3 USP32 APOA5 IP6K1 ABCB6 MAPK3 FAM13A
DHX35 SNAR-A4 GUSB GYG1 VPS50 PKNOX1 GPRASP3 ATP6V1G1 EXOC1 KNG1 GRSF1 VPS33A THAP5 VAPA VPS16 MTHFD2 UBE2B GTF2A1 DIP2B OSTM1 XRCC3 CCDC40 NUDT9 UBA52 MAFB
HAGH RANGRF AKR7A2 EGLN2 MAFG H3C14 SACK1G ARL8B GUSBP11 ARSK DNAJB12 ANKRD20A1 TOP3B MDN1 GAPVD1 LYAR VPS26A RHEBL1 SLC19A2 HSD11B1L TIMM8A ARRDC2 AQP7P1 SUB1 SPATA12
HELQ HEXB SLF2 ZNG1B SNAR-A10 GLYR1 TNFRSF21 HNRNPA1 INF2 RETREG2 CDC50A TAF6L BFAR FTCDNL1 MICAL2 PPP1R3C GOLGA8G TCEAL4 ZDHHC4 KCNG3 PHF20 NPRL3 EEF2 DAZAP1 GEMIN7
HLA-E NUDT14 TUBA1C RNF146 RGL1 BTBD7 ZNF767P GPSM2 EIF3C RAB24 BEX3 SLC68A1 SIRAL1 XKR9 GEM RAB11FIP1 FNDC3B SKAP2 RLIM TEKT4P2 ZFYVE26 ARHGAP45 MIR636 SNX2 MRPS2
ZNF717 CDK4 VPS41 SNX16 ETF1 NR6A1 DNASE1L1 SNRPC FAM90A1 SLC60A2 SCRN2 UBE2V2 DIAPH1 FOXRED1 XRN2 ARMC9 MAP1LC3B TIMM13 MRPL15 DESI2 CPQ EXTL2 ACY3 RPS28 ARL17A
MAN1B1 UPP1 COX5A MARVELD2 HMOX1 MCPH1 GABARAP SNAR-B2 NANP CD63 NR3C2 SNAR-C5 HERPUD1 HOTAIRM1 MIR3928 CYTH3 OSGIN1 COL6A4P1 DNAJC8 TRMT112 LMAN2L PAK1IP1 ARHGDIA EFCAB10 DNAAF1
HNRNPH2 MIR3180-5 RRN3P2 CCNB1 WDR43 PRDX3 B3GNT9 PRPF39 COA7 INTU ANKRD27 RRP7A ZBTB49 CTSB SEPHS2 FAM27B SCAP RAP1GAP PPOX SUZ12 LIG3 OR4F16 NR0B2 HOXA11-AS FAABTP
ABCA1 JMY CPVL CPN2 PECR CBX6 MRPL45P2 PANK3 UTP4 ZNF280A ACBD6 PAH ATG14 DTNA RPIA SLX1A-SULT1A3 PLS1 CLEC18B ATP6V0C HSF2 ANAPC13 STX8 ENC1 BLOC1S3 GATA5
RABEP1 LIN54 KLHL24 MTMR14 REXO2 UBE3D PHC3 NOC3L SLC39A14 XYLB SHF ACSS2 GTF2H2C_2 DRC3 TPP1 CASP8 UBXN1 DHX37 RRP15 ARSA SFXN2 PURA HSPBAP1 PGBD4 MINDY2
CRB3 MYMK STRBP PHF7 SLC36A1 PRDX4 SEC11C BCOR TBC1D8 HPS4 AP4M1 SLC15A4 DOP1B RNF123 WASHC5 RFESD SLC1A7 LINC00240 UBE2Q2P2 SETDB1 NHLRC3 AATF TBCEL THAP6 MLX
CBX5 SLC43A1 FAHD1 DDX11L2 NOL8 CT45A6 ARHGEF16 SNAR-A5 ESRP2 SUMF1 TMEM132A MIMS1 QTRT2 L2HGDH RPL10 MANBA OTUD3 NPM1 RPL7L1 SPART-AS1 SGSH TAF12 ATXN3 BOLA2 RBM6
SLC26A2 CIAO3 HOXA1 HMGCL BCRP3 KIF16B HSPD1 OSBPL1A SLC1A5 TXLNG NOL7 CHEK2 NRAS ATP6V1H MIR4485 MYBBP1A AGA ZNF221 PDCD4 FLVCR2 ZMYND8 PIM2 MRPL2 RNF34 NR1D2
ANXA4 LGALS3BP MIR564 GOLGA8DP MIR4522 EXOSC1 MTCH1 TP53INP1 DHCR7 TIMM10 PCF11 WDFY1 FHIT PRKCSH OR4F3 ST7 RAPGEF3 DYM APEX1 USPL1 UAP1L1 NISCH ZNF207 ZNF526 ZNF90
SNRPE ATP6V1C1 QSOX2 H4C12 CHCHD3 RPL24 IPO4 SNRNP48 GTF2IP1 LAP3 FAF1 SUPT16H GET3 FOXRED2 MIR1538 MEGF9 CC2D1B VGLL4 NARF LAMTOR3 SRFBP1 PNPO TNFAIP3 NUP188 TMEM42
PKN1 KDM4C HEATR1 PAIP2 FAM86C1P ZNF93 ZFYVE1 EIF3K EIF4B TMEFF2 RAD50 SWAP70 SLC39A11 SLC7A5P2 ZBTB21 HOOK2 ZNF292 MTCH2 MPV17 SNAR-B1 HNRNPA1L2 GNL2 OSBPL8 ACTG1 THUMPD2
TMED10 GRB2 SMYD4 HOXA7 CLN6 PIAS4 PWP1 RNASEK SUMO3 SLC9A5 SIRT1 RPN1 CIRBP SPCS2 PIP5K1A KIDINS220 PDP2 DHX58 RASA4 NLE1 GATAD1 TTLL4 NT5DC3 VGF LMTK2
SLC25A46 KYAT3 G6PC3 USP14 NEMP1 FNIP1 DDX11L10 ZNF771 HIF1A AKAP10 ELOVL4 SYNRG HSPE1 CLP1 SH3BP2 ADHFE1 LINC00891 FADD PIP4K2C RGS9BP ISOC2 LEMD3 MRPL36 BUB3 ZBTB46
CHSY1 MIR4470 BOD1 SAT2 HSPE1-MOB4 NFAT5 AKR1A1 ZNF317 QTRT1 PTPN23 SRRM1 MRPL37 GMPPA RAB22A ARMC1 LINC00482 PNISR OLA1 AMDHD2 CLCN5 DTYMK AMN1 WASHC2EP UQCRH TSN
PRICKLE3 GUF1 ENO2 SELENOS ALDOC HOXD10 SRRD CHAF1A TBL1X VEGFB APRT SNAR-A8 HSPA9 LIN28B SULT1A3 CORO7-PAM16 ELK1 NOMO1 PHKG2 ANLN GTF2H2C POGLUT2 TRAPPC8 COMTD1 CARMN
MIEN1 RNF115 ASPM MCCC1 FAM86FP ATP7A RNFT2 GHDC PDX1 CTNS COMMD9 PCED1A GPCPD1 LCORL RBM19 TMEM14C PIP4P1 SLC26A1 SLC25A32 BAX PDCD6IP SDHC TEX10 H4C15 SCAF4
GATD1 ZBTB25 GAS5 U2SURP ADCK1 LRRC41 SLC25A36 ZNF706 MFHAS1 ADSL DIAPH2 ALDH4A1 RAMAC KDM6A SLC25A13 NPY1R NAGLU OPA3 DPH1 EIF1B SNAR-C3 RCHY1 RAB5A HEMK2 ANKRD20A2P
CLCN7 SNIP1 CAHM TIMM22 TPD52 PRCD CCDC61 NUS1 SNAR-C1 ERCC6 SRPRA ZNF554 ADAMTS6 IP6K3 SMNDC1 CELP LRPPRC FAM86C2P PACC1 DDX3X VPS18 COQ7 GGA2 KLF6 ANKRD12
SPOCD1 GIT2 RSPRY1 GAREM2 UGT1A1 MTERF3 ZNF417 ITPA ZNF263 WDR75 RPS15 LIN52 FAM3C BOLA2B SYPL2 BIRC7 CRY1 PCYT2 HOXB7 ADGRF4 GTF2H2 STXBP2 AP3D1 SNAR-A3 NME1
RACGAP1 TMEM126B ESYT1 STAG3L3 FAM168B SLC66A1 MTFP1 MICU1 GMNN TRPM7 SLC35B4 HOXA5 AVL9 SGTA SEC61A2 FNIP2 ANKRA2 GUSBP2 ACTN1 GPATCH3 IFI30 SSR3 SNAP29 CLTA UBA6
GRN HOXD1 TMEM184A ZHX2 EEPD1 ALDH3B1 METTL8 TCEANC ZNG1A NFX1 CORO7 HNRNPA1P10 UNC93B1 RAB7A UROD VIPR1 TOR3A APOE TMEM60 MIR3917 IER5 LRRC58 PMS2 EARS2 PSMD9
TTC3 DDTL FBXL5 RNF44 AKT1S1 GAA PLA2G6 SLC17A2 NOP14 MCM2 LNPK GTF2B SSTR1 CHFR HDAC5 PI4KA ZDHHC16 PTTG1IP ELP3 APOA2 MRPL45 ZNF669 ZNF253 ATXN2 IL34
TASP1 PPP2R3C PPIL4 CLK2 RAB32 ZNF814 ZBTB40 CCDC9 PRPF3 NEURL2 TRUB2 UTP15 ADAR GOLGA8EP RAI14 IVNS1ABP CLK4 MIR632 BEX1 POGK APLN PSME3IP1 KLLN COMMD4 NAGPA
EFTUD2 MRPL58 TCEAL8 SAP30 ULK3 NR5A1 PMS2P5 DFFA HMOX2 SCLY MTHFR GGT5 QTGAL RIDA TOLLIP TM7SF3 POGLUT1 ANKRD36 NDUFA7 TBX6 PLIN2 PDZK1 EPC1 MAST3 PHF20L1
TIMELESS MCM8 SNX13 SLC38A7 PAGE4 ATG5 EIF3A SLC25A38 ASCC2 ATP6V1B2 ECHDC1 ACOX1 RPS14 RBM15B HECTD3 MMS19 RRS1 CYB5R5 DAD1 FUNDC2 AP1S2 SLC35E3 DPAGT1 TRMT10B LAMTOR1
SEC14L1 EIF4G1 ST13 RPL23 SLC25A6 SEC23IP ERP29 NUP98 ALDH3A2 CLCN6 ZNF322 GPS2 DNAJB9 TMEM169 ATP6V0E1 PNO1 SNAR-A14 DNAH7 PUM3 POP1 WDR77 SCFD2 OR4F29 TSEN2 STAG3L1
OGDHL RGPD6 TRMT6 NOP10 EMC2 NTHL1 TRAF3IP2-AS1 OSGEP GK ARFGEF2 GUSBP3 EPG5 TMEM232 SNAR-A6 ATF1 STK4 BNIP3L PEPD ESYT3 HSDL1 DUSP1 ORM2 HINFP CENPU POLR2J
COG5 TLE3 IFNLR1 VPS26C REPIN1 C1QTNF2 MCOLN1 SLC11A2 ARL3 GNAI3 NUP50 CABLES2 RBMXL1 EEF2K PBXIP1 RBM18 CCDC126 UHRF2 N4BP2L1 ANKRD36B FTL TBC1D5 DEPDC7 MAX ARAP1
ADAM10 SLC7A2 SIRT2 FAM47E SKIC3 CENPM DHDDS RUFY1 NR5A2 HPD CEACAM1 HMGXB3 PPIP5K1 GTPBP1 TOR1A CTIF TRNT1 FAM167B MARS2 STX6 NME1-NME2 CT45A3 FAM86HP H4C11 RAD23A
GUCY2C FEN1 GCAT PDCD6 GNPTG ZNRF2 PPARGC1A TRIM37 SC5D MAPK1 DNAAF5 RNMT THRAP3 WSB2 LSM10 PLD3 MTDH ZBTB24 EIF4A3 UNC79 ZC3H11A RUMY4 TMEM150A THNSL1 STK25
IPO7 LINC00548 CCNB2 ST6GALNAC3 NKX3-1 CLTC ZC3H15 TXLNGY UTP25 TADA1 ASXL2 SLC23A2 ZBED3 GPR176 HPS3 ACY1 MYO9A HOXA11 ZNF507 GMPPB SMC3 EIF1B-AS1 SNHG10 ZBTB2 MIR181A2HG
PES1 PTCH1 TSR2 NOMO2 TSNARE1 MIEF1 KAT7 SEC24A FBXO32 PKD1P1 RAB21 LUC7L2 SEPTIN2 CISD1 XRRA1 STMN1 NRDC CAPZA2 PRMT3 ABCC2 GOLT1A TBC1D20 H2AZ1 CENPP CHD9
ATPAF2 RPUSD4 TOM1L2 LGALS8-AS1 AGTRAP MYL12A DZIP1 RREB1 ENTPD6 SPTLC1 MSI2 ABHD4 ORM1 NR1D1 STAG1 POTEF PLA2G4C TEN1-CDK3 LATS2 LIPG EIF4A1 C2CD4A KPNA3 ABHD8 UBA6-DT
ATP5MC1 CDK7 RAB29 STK17B PSMA5 ADNP2 ZBTB26 VPS37B MTRNR2L2 ATP6AP1 BOLA1 ANGEL1 CCDC191 CFL2 MRPL30 MXD3 KLF15 ATXN1L CBX8 RCCD1 DEPDC1 GTF2IRD2 TAF5L STAG3L2 UCKL1
DHX33 BLM EXOSC5 ATP5MF-PTCD1 ATP5ME SCPEP1 CCDC57 TMC8 UTS2R DBI RAB31 FLAD1 SLC37A3 MST1 TAFA4 ENOPH1 WASHC2C SPTLC2 INTS6 GNPDA2 PRPF19 DDX54 ANKRD31 COMMD1 MAP2K1
PEX7 REV3L GATA4 PRKAR1B PSMD6 CLEC18C NAMPT PER1 SNAR-A9 MTSS2 CHIC1 ANXA6 NOL6 SGO1 SBNO2 UNC13D RNF185 WWP2 M6PR F7 RUMY2
